peptide glutaryltransferase activity
Homo sapiens, Gene Ontology annotations

Catalysis of the reaction: glutaryl-CoA + L-lysyl-[protein] = CoA + H+ + N6-glutaryl-L-lysyl-[protein].

Identifier: GO:0106228
Parent terms: is a acyltransferase activity, transferring groups other than amino-acyl groups
Child terms with annotated genes: histone glutaryltransferase activity (1)
Aspect: molecular function
Evidence codes: EXP inferred from experiment; IEA electronic annotation

Genes annotated directly (1):
- KAT2A (lysine acetyltransferase 2A): enables, EXP PMID:31542297; IEA
